# platelet dense tubular network membrane

Organism: Gallus gallus
Source: Gene Ontology annotations
Aspect: cellular component
Evidence codes: IEA electronic annotation

The lipid bilayer surrounding the platelet dense tubular network.

Genes annotated directly (1):
- DMTN (dematin actin binding protein): located in, IEA

Identifier: GO:0031095
Parent terms: is a bounding membrane of organelle; part of platelet dense tubular network
